# negative regulation of protein oligomerization

Organism: Homo sapiens
Source: Gene Ontology annotations
Aspect: biological process
Evidence codes: IMP mutant phenotype

Any process that stops, prevents, or reduces the frequency, rate or extent of protein oligomerization.

Genes annotated directly (1):
- EP300 (EP300 lysine acetyltransferase): involved in, IMP PMID:23962722

Further genes annotated to more specific terms (3):
- BCL11A (BCL11 transcription factor A)
- JMJD6 (jumonji domain containing 6, arginine demethylase and lysine hydroxylase)
- VPS35 (VPS35 retromer complex component)

Identifier: GO:0032460
Synonyms: down regulation of protein oligomerization; down-regulation of protein oligomerization; downregulation of protein oligomerization
Parent terms: is a negative regulation of protein-containing complex assembly; is a regulation of protein oligomerization
Regulates: negatively regulates protein complex oligomerization
Child terms with annotated genes: negative regulation of protein homooligomerization (3)
